microRNA set: Embryoid Bodies
Species: Homo sapiens
Database: miEAA, miRWalk Organs mature

microRNAs (2):
hsa-miR-302d-3p, hsa-miR-372-3p
